Organism: Homo sapiens
Source: miRecords validated targets

Validated targets (2):
- CCND1 (cyclin D1): PMID 21062975
- ESR1 (estrogen receptor 1): PMID 19684618

microRNA: hsa-miR-302c
